microRNA set: response to dsRNA
Species: Homo sapiens
Database: miEAA, miRPathDB GO Biological process mature

microRNAs (9):
hsa-miR-668-3p, hsa-miR-146a-5p, hsa-miR-550a-3p, hsa-miR-34a-5p, hsa-let-7a-5p, hsa-miR-548at-5p, hsa-miR-196b-5p, hsa-miR-9-3p, hsa-let-7b-5p
